duodenal adenocarcinoma cell
Homo sapiens, TISSUES (Jensen lab), knowledge channel; confidence from 1 to 5

Malignant neoplasms of the duodenum account for only 0.3-0.4% of tumors of the gastrointestinal tract. 25-45% of malignant neoplasms within the small bowel occur within the duodenum. Duodenal adenocarcinomas are usually located in the periampullary and intraampullary regions; they very rarely involve the duodenal bulb. There is an association of duodenal adenocarcinoma with Gardner's syndrome, Peutz-Jegher's syndrome, celiac disease, and Crohn's disease.

Identifier: BTO:0001714
Parent terms: is a adenocarcinoma cell
Aspect: BrendaTissueOBO

Genes annotated directly (1):
- LZTR1 (leucine zipper like post translational regulator 1): confidence 4, UniProtKB-RC
